Organism: Xenopus tropicalis
Source: Alliance of Genome Resources disease annotations
Evidence codes: IEA electronic annotation

Associated genes (1):
- zbtb42 (zinc finger and BTB domain containing 42): implicated via orthology, IEA based on ZBTB42 (Hsa)

Disease: lethal congenital contracture syndrome 6
A lethal congenital contracture syndrome characterized by multiple flexion and extension contractures resulting from lack of fetal movements, severe polyhydramnios, and absent stomach that has material basis in homozygous mutation in the ZBTB42 gene on chromosome 14q32.
Identifier: DOID:0061262
Synonyms: LCCS6; ZBTB42-related condition
Parent terms: is a lethal congenital contracture syndrome
